SFMBT1
Homo sapiens, Harmonizome dataset Pathway Commons Protein-Protein Interactions

Scm-like with four mbt domains 1. This gene shares high similarity with the Drosophila Scm (sex comb on midleg) gene. It encodes a protein which contains four malignant brain tumor repeat (mbt) domains and may be involved in antigen recognition. [provided by RefSeq, Jun 2012] (NCBI Entrez Gene Database, 51460)

Link: http://www.ncbi.nlm.nih.gov/gene/51460
Set type: interacting protein
Association: protein-protein associations from low-throughput or high-throughput protein-protein interaction data
Measurement: association by data aggregation

Genes (130):
- ACADS (acyl-CoA dehydrogenase short chain)
- ACP1 (acid phosphatase 1)
- ADGRF5 (adhesion G protein-coupled receptor F5)
- AFG3L2 (AFG3 like matrix AAA peptidase subunit 2)
- AGPAT5 (1-acylglycerol-3-phosphate O-acyltransferase 5)
- AHCTF1 (AT-hook containing transcription factor 1)
- AKAP8 (A-kinase anchoring protein 8)
- ALB (albumin)
- ALPI (alkaline phosphatase, intestinal)
- ATAD3A (ATPase family AAA domain containing 3A)
- ATP1A1 (ATPase Na+/K+ transporting subunit alpha 1)
- ATP2A2 (ATPase sarcoplasmic/endoplasmic reticulum Ca2+ transporting 2)
- CCDC9 (coiled-coil domain containing 9)
- CEBPZ (CCAAT enhancer binding protein zeta)
- CLASP1 (cytoplasmic linker associated protein 1)
- CPT1A (carnitine palmitoyltransferase 1A)
- CTNNA1 (catenin alpha 1)
- CTNNB1 (catenin beta 1)
- DDB1 (damage specific DNA binding protein 1)
- DDX21 (DExD-box helicase 21)
- DDX41 (DEAD-box helicase 41)
- DHCR7 (7-dehydrocholesterol reductase)
- DHX33 (DEAH-box helicase 33)
- DHX9 (DExH-box helicase 9)
- DOCK8 (dedicator of cytokinesis 8)
- E2F3 (E2F transcription factor 3)
- EEF1A1 (eukaryotic translation elongation factor 1 alpha 1)
- EFTUD2 (elongation factor Tu GTP binding domain containing 2)
- ENOX2 (ecto-NOX disulfide-thiol exchanger 2)
- GPAM (glycerol-3-phosphate acyltransferase, mitochondrial)
- GPD2 (glycerol-3-phosphate dehydrogenase 2)
- GTPBP2 (GTP binding protein 2)
- H2AC1 (H2A clustered histone 1)
- H2BC1 (H2B clustered histone 1)
- H3-4 (H3.4 histone, cluster member)
- H3C2 (H3 clustered histone 2)
- H4C6 (H4 clustered histone 6)
- HADHA (hydroxyacyl-CoA dehydrogenase trifunctional multienzyme complex subunit alpha)
- HELLS (helicase, lymphoid specific)
- HLTF (helicase like transcription factor)
- HNRNPU (heterogeneous nuclear ribonucleoprotein U)
- HSPA5 (heat shock protein family A (Hsp70) member 5)
- HSPA6 (heat shock protein family A (Hsp70) member 6)
- HSPA9 (heat shock protein family A (Hsp70) member 9)
- IMMT (inner membrane mitochondrial protein)
- IMPA1 (inositol monophosphatase 1)
- INTS3 (integrator complex subunit 3)
- INTS5 (integrator complex subunit 5)
- INTS6 (integrator complex subunit 6)
- ITGB1 (integrin subunit beta 1)
- KAT2A (lysine acetyltransferase 2A)
- KDM1A (lysine demethylase 1A)
- KRT1 (keratin 1)
- KRT14 (keratin 14)
- KRT9 (keratin 9)
- L3MBTL3 (L3MBTL histone methyl-lysine binding protein 3)
- LBR (lamin B receptor)
- LMNA (lamin A/C)
- LRPPRC (leucine rich pentatricopeptide repeat containing)
- MATR3 (matrin 3)
- MSH2 (mutS homolog 2)
- MSH6 (mutS homolog 6)
- MYBBP1A (MYB binding protein 1a)
- MYO1B (myosin IB)
- MYO1C (myosin IC)
- MYO6 (myosin VI)
- NAT10 (N-acetyltransferase 10)
- NCAPG (non-SMC condensin I complex subunit G)
- NDUFS1 (NADH:ubiquinone oxidoreductase core subunit S1)
- NOC2L (NOC2 like nucleolar associated transcriptional repressor)
- NOLC1 (nucleolar and coiled-body phosphoprotein 1)
- NOTCH3 (notch receptor 3)
- NPLOC4 (NPL4 homolog, ubiquitin recognition factor)
- NRF1 (nuclear respiratory factor 1)
- NUCLEOLIN (nucleolin multifunctional protein)
- NUMA1 (nuclear mitotic apparatus protein 1)
- NUP205 (nucleoporin 205)
- NUP93 (nucleoporin 93)
- NUP98 (nucleoporin 98 and 96 precursor)
- PARP1 (poly(ADP-ribose) polymerase 1)
- PCLO (piccolo presynaptic cytomatrix protein)
- PGAP1 (post-GPI attachment to proteins inositol deacylase 1)
- PHC1 (polyhomeotic homolog 1)
- PHC2 (polyhomeotic homolog 2)
- PMM1 (phosphomannomutase 1)
- POLG (DNA polymerase gamma, catalytic subunit)
- PRKDC (protein kinase, DNA-activated, catalytic subunit)
- PSMA1 (proteasome 20S subunit alpha 1)
- RAB13 (RAB13, member RAS oncogene family)
- RB1 (RB transcriptional corepressor 1)
- RBSN (rabenosyn, RAB effector)
- RFC1 (replication factor C subunit 1)
- RHOT1 (ras homolog family member T1)
- RHOT2 (ras homolog family member T2)
- RPS27L (ribosomal protein S27 like)
- RPS3 (ribosomal protein S3)
- SCD (stearoyl-CoA desaturase)
- SEC61A1 (SEC61 translocon subunit alpha 1)
- SHOC2 (SHOC2 leucine rich repeat scaffold protein)
- SLC16A3 (solute carrier family 16 member 3)
- SLC25A10 (solute carrier family 25 member 10)
- SLC25A3 (solute carrier family 25 member 3)
- SLC25A4 (solute carrier family 25 member 4)
- SLC25A5 (solute carrier family 25 member 5)
- SLC25A6 (solute carrier family 25 member 6)
- SLC27A4 (solute carrier family 27 member 4)
- SLC2A1 (solute carrier family 2 member 1)
- SMARCA1 (SNF2 related chromatin remodeling ATPase 1)
- SMPD4 (sphingomyelin phosphodiesterase 4)
- SP1 (Sp1 transcription factor)
- SRPK1 (SRSF protein kinase 1)
- STT3A (STT3 oligosaccharyltransferase complex catalytic subunit A)
- SUN2 (Sad1 and UNC84 domain containing 2)
- TCERG1 (transcription elongation regulator 1)
- TCF7L2 (transcription factor 7 like 2)
- TECR (trans-2,3-enoyl-CoA reductase)
- TFRC (transferrin receptor)
- TMEM33 (transmembrane protein 33)
- TNXB (tenascin XB)
- TRIM23 (tripartite motif containing 23)
- TRIM28 (tripartite motif containing 28)
- TRRAP (transformation/transcription domain associated protein)
- UBA52 (ubiquitin A-52 residue ribosomal protein fusion product 1)
- WRN (WRN RecQ like helicase)
- XRCC5 (X-ray repair cross complementing 5)
- XRCC6 (X-ray repair cross complementing 6)
- ZBED4 (zinc finger BED-type containing 4)
- ZC3H11A (zinc finger CCCH-type containing 11A)
- ZNF148 (zinc finger protein 148)
- ZNF300 (zinc finger protein 300)
